ICX5608990
Homo sapiens, Probes & Drugs

Targets (8):
- ADRA1A (adrenoceptor alpha 1A): biochemical pActivity 8.01
- ADRA1B (adrenoceptor alpha 1B): biochemical pActivity 8.01
- ADRA1D (adrenoceptor alpha 1D): biochemical pActivity 8.01
- DRD2 (dopamine receptor D2): biochemical pActivity 8.22
- HTR1A (5-hydroxytryptamine receptor 1A): biochemical pActivity 9.82
- HTR2A (5-hydroxytryptamine receptor 2A): biochemical pActivity 7.54
- HTR2B (5-hydroxytryptamine receptor 2B): biochemical pActivity 7.54
- HTR2C (5-hydroxytryptamine receptor 2C): biochemical pActivity 7.54
